inositol-1,4-bisphosphate 1-phosphatase activity
Mus musculus, Gene Ontology annotations

Catalysis of the reaction: 1D-myo-inositol 1,4-bisphosphate + H2O = 1D-myo-inositol 4-phosphate + phosphate.

Identifier: GO:0004441
Parent terms: is a inositol bisphosphate phosphatase activity
Aspect: molecular function
Evidence codes: EXP inferred from experiment; IBA biological aspect of ancestor; IEA electronic annotation; ISO sequence orthology; ISS sequence or structural similarity

Genes annotated directly (2):
- Bpnt1 (3'(2'), 5'-bisphosphate nucleotidase 1): enables, EXP PMID:10224133; IEA; ISO
- Inpp1 (inositol polyphosphate-1-phosphatase): enables, IEA; ISS; IBA
